Organism: Homo sapiens
Source: Human Phenotype Ontology gene annotations

Genes with this phenotype in their diseases (8):
- CFAP410 (cilia and flagella associated protein 410): axial spondylometaphyseal dysplasia (OMIM:602271)
- COL10A1 (collagen type X alpha 1 chain): Metaphyseal chondrodysplasia, Schmid type (ORPHA:174, frequent)
- CSPP1 (centrosome and spindle pole associated protein 1): Joubert syndrome with Jeune asphyxiating thoracic dystrophy (ORPHA:397715, occasional)
- DNAJC21 (DnaJ heat shock protein family (Hsp40) member C21): Shwachman-Diamond syndrome 1 (OMIM:260400, 6/6)
- KIAA0586 (KIAA0586): Joubert syndrome with Jeune asphyxiating thoracic dystrophy (ORPHA:397715, occasional)
- SBDS (SBDS ribosome maturation factor): Shwachman-Diamond syndrome 1 (OMIM:260400, 6/6)
- SRP54 (signal recognition particle 54): Shwachman-Diamond syndrome 1 (OMIM:260400, 6/6)
- TRPV4 (transient receptor potential cation channel subfamily V member 4): autosomal dominant brachyolmia (OMIM:113500)

Phenotype: Proximal femoral metaphyseal irregularity
Irregularity of the normally smooth surface of the proximal metaphysis of the femur.
Identifier: HP:0003411
Synonyms: Irregular proximal femoral metaphyses
Parent terms: is a Abnormal femoral neck/head morphology; is a Abnormal proximal femoral metaphysis morphology; is a Lower-limb metaphyseal irregularity
